Organism: Mus musculus
Source: miEAA, NPInter mature

microRNAs (2):
mmu-miR-199a-5p, mmu-miR-199b-5p

microRNA set: NONMMUG019367
